Localized osteoporosis
Homo sapiens, Human Phenotype Ontology gene annotations

Identifier: HP:0040161
Synonyms: Localised osteoporosis
Parent terms: is a Osteoporosis
Child terms with annotated genes: Osteoporosis of vertebrae (21)

Genes with this phenotype in their diseases (2):
- HTRA1 (HtrA serine peptidase 1): Cerebral autosomal recessive arteriopathy-subcortical infarcts-leukoencephalopathy (ORPHA:199354, frequent)
- TRAPPC2 (trafficking protein particle complex subunit 2): Spondyloepiphyseal dysplasia tarda (ORPHA:93284, occasional)

Further genes annotated to more specific terms (21):
BMP15, BNC1, FIGLA, FOXA2, FSHR, GLI2, HESX1, LHX4, MRPS22, MSH4, NR5A1, NUP107, OTX2, POLR3H, POU1F1, PROP1, PSMC3IP, RUNX2, SOX3, SPIDR, ZSWIM7
